Organism: Mus musculus
Source: Enrichr library MGI Mammalian Phenotype 2017
Set type: genes associated with a phenotype

Genes (39):
- Barx2 (BarH-like homeobox 2)
- Mecp2 (methyl CpG binding protein 2)
- Drd1 (dopamine receptor D1)
- GULOP
- Atp7b (ATPase, copper transporting, beta polypeptide)
- Snap25 (synaptosomal-associated protein 25)
- Pkp3 (plakophilin 3)
- Dsp (desmoplakin)
- Aars1 (alanyl-tRNA synthetase 1)
- Fgf7 (fibroblast growth factor 7)
- Pzp2 (PZP alpha-2-macroglobulin like 2)
- Relb (Relb proto-oncogene, NFKB subunit)
- Lactb2 (lactamase, beta 2)
- Nfkb2 (nuclear factor of kappa light polypeptide gene enhancer in B cells 2, p49/p100)
- Atp8a2 (ATPase, aminophospholipid transporter-like, class I, type 8A, member 2)
- Lmna (lamin A)
- Aprt (adenine phosphoribosyl transferase)
- Reln (reelin)
- Chd2 (chromodomain helicase DNA binding protein 2)
- Sgsh (N-sulfoglucosamine sulfohydrolase (sulfamidase))
- Dsc1 (desmocollin 1)
- Idua (iduronidase, alpha-L)
- Mapt (microtubule-associated protein tau)
- Nsdhl (NAD(P) dependent steroid dehydrogenase-like)
- Egfr (epidermal growth factor receptor)
- Zbtb20 (zinc finger and BTB domain containing 20)
- Ift88 (intraflagellar transport 88)
- Cacna1a (calcium channel, voltage-dependent, P/Q type, alpha 1A subunit)
- Prss8 (serine protease 8 (prostasin))
- Sox18 (SRY (sex determining region Y)-box 18)
- Jam3 (junction adhesion molecule 3)
- Ctsa (cathepsin A)
- Elovl3 (ELOVL fatty acid elongase 3)
- Naglu (alpha-N-acetylglucosaminidase (Sanfilippo disease IIIB))
- Lpin1 (lipin 1)
- Tbk1 (TANK-binding kinase 1)
- Aga (aspartylglucosaminidase)
- Ctsc (cathepsin C)
- Tgfb1 (transforming growth factor, beta 1)

Gene list: MP:0001511 disheveled coat
